GO term: axon guidance
Species: Homo sapiens
Database: Gene Ontology annotations
Description: The chemotaxis process that directs the migration of an axon growth cone to a specific target site in response to a combination of attractive and repulsive cues.
Identifier: GO:0007411
Synonyms: axon pathfinding
Parent terms: is a neuron projection guidance; part of axonogenesis
Child terms with annotated genes: motor neuron axon guidance (17); axon choice point recognition (5); corticospinal neuron axon guidance (2); corticospinal neuron axon guidance through spinal cord (1); retinal ganglion cell axon guidance (7); dorsal/ventral axon guidance (1); anterior/posterior axon guidance (4); dopaminergic neuron axon guidance (6); serotonergic neuron axon guidance (4); axon extension involved in axon guidance (8); chemoattraction of axon (3); chemorepulsion of axon (5); commissural neuron axon guidance (12); sensory neuron axon guidance (2); interneuron axon guidance (2); sympathetic neuron axon guidance (4)
Aspect: biological process
Evidence codes: IBA biological aspect of ancestor; IDA direct assay; IEA electronic annotation; IMP mutant phenotype; ISS sequence or structural similarity; NAS non-traceable author statement; TAS traceable author statement

Genes annotated directly (39):
- TUBB3 (tubulin beta 3 class III): involved in, IMP PMID:20074521; ISS; IBA; IEA
- LGI1 (leucine rich glioma inactivated 1): involved in, IMP PMID:20463223
- SLIT1 (slit guidance ligand 1): involved in, IDA PMID:11748139; IBA
- USP33 (ubiquitin specific peptidase 33): involved in, ISS; IEA
- NRXN1 (neurexin 1): involved in, TAS PMID:1621094
- SEMA3A (semaphorin 3A): involved in, TAS PMID:19909241; IEA
- PLXNA3 (plexin A3): acts upstream of or within, ISS (occurs in dentate gyrus; occurs in hippocampus CA3; occurs in hippocampus CA3; occurs in trigeminal ganglion)
- ANOS1 (anosmin 1): involved in, TAS PMID:1922361
- SEMA3B (semaphorin 3B): involved in, TAS PMID:8633026; IBA
- NTN3 (netrin 3): involved in, NAS PMID:9143507
- RYK (receptor like tyrosine kinase): involved in, NAS PMID:20004982; ISS
- L1CAM (L1 cell adhesion molecule): involved in, IDA PMID:24155914
- SEMA6A (semaphorin 6A): involved in, NAS PMID:10993894; IBA
- EFNA2 (ephrin A2): involved in, IBA; IEA
- SIAH1 (siah E3 ubiquitin protein ligase 1): involved in, TAS PMID:9334332
- SEMA3F (semaphorin 3F): acts upstream of or within, IDA PMID:15814794 | involved in, IBA; IEA
- CNTN4 (contactin 4): involved in, TAS PMID:15106122; IBA
- PLA2G10 (phospholipase A2 group X): acts upstream of or within, IDA PMID:15927955
- SEMA6C (semaphorin 6C): involved in, IBA; IEA
- OPHN1 (oligophrenin 1): involved in, TAS PMID:9582072
- BDNF (brain derived neurotrophic factor): involved in, TAS PMID:19036963
- FEZ2 (fasciculation and elongation protein zeta 2): involved in, TAS PMID:9096408
- TNR (tenascin R): involved in, NAS PMID:8940128
- SLIT3 (slit guidance ligand 3): involved in, IDA PMID:11748139; IBA
- ROBO3 (roundabout guidance receptor 3): involved in, NAS PMID:15105459; ISS; IBA
- ARHGAP35 (Rho GTPase activating protein 35): involved in, ISS; IEA
- NRP1 (neuropilin 1): involved in, NAS PMID:19909241; TAS PMID:9288753; IEA; IBA
- DRAXIN (dorsal inhibitory axon guidance protein): involved in, IEA; ISS; IBA
- SLIT2 (slit guidance ligand 2): involved in, IDA PMID:11748139
- WNT5A (Wnt family member 5A): involved in, ISS (occurs in dopaminergic neuron; occurs in midbrain); IEA
- NRP2 (neuropilin 2): involved in, NAS PMID:19909241; TAS PMID:9288754; IEA; IBA
- FEZ1 (fasciculation and elongation protein zeta 1): involved in, TAS PMID:9096408
- OTX2 (orthodenticle homeobox 2): involved in, IDA PMID:16267555
- SEMA4F (ssemaphorin 4F): involved in, TAS PMID:10051670; IBA; IEA
- PTK2 (protein tyrosine kinase 2): involved in, TAS PMID:15725728
- DPYSL5 (dihydropyrimidinase like 5): involved in, TAS PMID:10851247
- NRXN3 (neurexin 3): involved in, TAS PMID:1621094
- KLF7 (KLF transcription factor 7): acts upstream of or within, ISS
- UNC5C (unc-5 netrin receptor C): involved in, TAS PMID:9126742; IBA; IEA

Genes annotated directly: involved in, IEA (14):
PTK7, GFRA3, HMCN2, CSF1R, EDN3, NECTIN1, EDNRA, NTRK1, PGRMC1, ROBO1, MYOT, FLRT3, ECE1, EDN1

Genes annotated directly: involved in, IBA (74):
ARHGEF25, ARHGEF40, BOC, BSG, CDK5R2, CNTN1, CNTN2, CNTN5, CNTN6, CXCL12, CYFIP1, CYFIP2, DAG1, DCC, DSCAML1, EFNA1, EFNA3, EFNA4, EFNA5, EFNB1, EFNB2, EFNB3, EMB, ENAH, EPHA10,
EPHA3, EPHA4, EPHA6, EPHA7, EPHB6, EVL, IGSF9, KALRN, KIAA1755, LGR6, MYCBP2, MYPN, NEO1, NEXN, NFASC, NOTCH1, NOTCH2, NOTCH3, NPTN, NRCAM, NTN4, PALLD, PLEKHG4, PLEKHG4B, PLXNA4,
PPP1R8, PTPRH, PTPRJ, RIC1, ROBO4, SEMA3D, SEMA3E, SEMA3G, SEMA4A, SEMA4B, SEMA4C, SEMA4D, SEMA4G, SEMA5A, SEMA5B, SEMA6D, SEMA7A, TENM1, TENM2, TENM3, TENM4, TRIO, UNC5D, VASP

Genes annotated directly: involved in, ISS; IBA; IEA (6):
- SEMA6B (semaphorin 6B)
- SEMA3C (semaphorin 3C)
- CDK5R1 (cyclin dependent kinase 5 regulatory subunit 1)
- PTPRO (protein tyrosine phosphatase receptor type O)
- DSCAM (DS cell adhesion molecule)
- EPHA8 (EPH receptor A8)

Genes annotated directly: involved in, TAS (6):
FYN, LYPLA2, PRKCQ, RET, RPS6KA5, SOS1

Genes annotated directly: involved in, ISS (6):
- GLI2 (GLI family zinc finger 2)
- POU4F2 (POU class 4 homeobox 2)
- RELN (reelin)
- ROBO2 (roundabout guidance receptor 2)
- SCN1B (sodium voltage-gated channel beta subunit 1)
- SHH (sonic hedgehog signaling molecule)

Genes annotated directly: involved in, ISS; IBA (4):
EPHA5, EPHB1, EPHB2, EPHB3

Further genes annotated to more specific terms (28):
- ARK2C (arkadia (RNF111) C-terminal like ring finger ubiquitin ligase 2C)
- CHN1 (chimerin 1)
- GDNF (glial cell derived neurotrophic factor)
- FZD3 (frizzled class receptor 3)
- LHX1 (LIM homeobox 1)
- SMO (smoothened, frizzled class receptor)
- APP (amyloid beta precursor protein)
- RAC3 (Rac family small GTPase 3)
- PTPRM (protein tyrosine phosphatase receptor type M)
- GAP43 (growth associated protein 43)
- NFIB (nuclear factor I B)
- NCAM1 (neural cell adhesion molecule 1)
- FGF8 (fibroblast growth factor 8)
- ALCAM (activated leukocyte cell adhesion molecule)
- LHX9 (LIM homeobox 9)
- KIF5C (kinesin family member 5C)
- CELSR3 (cadherin EGF LAG seven-pass G-type receptor 3)
- NELL2 (neural EGFL like 2)
- VEGFA (vascular endothelial growth factor A)
- NTN1 (netrin 1)
- ADAM17 (ADAM metallopeptidase domain 17)
- LMO4 (LIM domain only 4)
- UNC5A (unc-5 netrin receptor A)
- RAC1 (Rac family small GTPase 1)
- UNC5B (unc-5 netrin receptor B)
- WNT7B (Wnt family member 7B)
- VANGL2 (VANGL planar cell polarity protein 2)
- PTCH1 (patched 1)
